# PD086161

Organism: Homo sapiens
Source: Probes & Drugs

Targets (14):
- PRKACA (protein kinase cAMP-activated catalytic subunit alpha): biochemical pActivity 8.46
- PRKACB (protein kinase cAMP-activated catalytic subunit beta): biochemical pActivity 8.46
- PRKACG (protein kinase cAMP-activated catalytic subunit gamma): biochemical pActivity 8.46
- PRKCA (protein kinase C alpha): biochemical pActivity 6.76
- PRKCB (protein kinase C beta): biochemical pActivity 6.76
- PRKCD (protein kinase C delta): biochemical pActivity 6.76
- PRKCE (protein kinase C epsilon): biochemical pActivity 6.76
- PRKCG (protein kinase C gamma): biochemical pActivity 6.76
- PRKCH (protein kinase C eta): biochemical pActivity 6.76
- PRKCI (protein kinase C iota): biochemical pActivity 6.76
- PRKCQ (protein kinase C theta): biochemical pActivity 6.76
- PRKCZ (protein kinase C zeta): biochemical pActivity 6.76
- PRKD1 (protein kinase D1): biochemical pActivity 6.76
- PRKD3 (protein kinase D3): biochemical pActivity 6.76
